# condensed nuclear chromosome (GO:0000794)

Organism: Saccharomyces cerevisiae
Source: YeastEnrichr library GO Cellular Component 2018
Set type: genes annotated to a Gene Ontology cellular component

Genes (50):
- RFA1 (replication factor A subunit protein RFA1)
- MND1 (Mnd1p)
- REC114 (Rec114p)
- PPH3 (phosphoprotein phosphatase PP4 catalytic subunit PPH3)
- MCD1 (kleisin alpha)
- HOP1 (Hop1p)
- SGO1 (Sgo1p)
- SMT3 (SUMO family protein SMT3)
- DMC1 (recombinase DMC1)
- SPC24 (kinetochore-associated Ndc80 complex subunit SPC24)
- BRN1 (condensin subunit BRN1)
- MEI4 (Mei4p)
- YCS4 (condensin subunit YCS4)
- RAD51 (recombinase RAD51)
- UBC9 (E2 SUMO-conjugating protein UBC9)
- NUF2 (kinetochore-associated Ndc80 complex subunit NUF2)
- REC8 (Rec8p)
- REC107 (Rec107p)
- SPO13 (Spo13p)
- HED1 (Hed1p)
- CST9 (SUMO ligase CST9)
- SAE3 (Sae3p)
- DDC1 (Ddc1p)
- SPO22 (Spo22p)
- RFA2 (Rfa2p)
- REC104 (Rec104p)
- NDC80 (kinetochore-associated Ndc80 complex subunit NDC80)
- SMC2 (condensin subunit SMC2)
- PSY2 (Psy2p)
- SCM3 (Scm3p)
- PDS5 (sister chromatid cohesion factor PDS5)
- HOP2 (Hop2p)
- SMC4 (condensin subunit SMC4)
- BUB1 (protein kinase BUB1)
- RAD61 (Rad61p)
- RTS1 (protein phosphatase 2A regulatory subunit RTS1)
- MIF2 (Mif2p)
- REC102 (Rec102p)
- CSE4 (centromeric DNA-binding histone H3-like protein CSE4)
- MLH1 (mismatch repair ATPase MLH1)
- YCG1 (condensin subunit YCG1)
- RFA3 (Rfa3p)
- SPC25 (kinetochore-associated Ndc80 complex subunit SPC25)
- MEI5 (Mei5p)
- SPO16 (Spo16p)
- TFC3 (transcription factor TFIIIC subunit TFC3)
- CBF2 (Cbf2p)
- RAD50 (MRX complex DNA-binding subunit)
- PPH22 (phosphoprotein phosphatase 2A catalytic subunit PPH22)
- IPL1 (aurora kinase)
